Gene set: Cancer cell:Blood
Species: Homo sapiens
Database: Enrichr library CellMarker Augmented 2021
Set type: marker genes of a cell type
Resource: http://biocc.hrbmu.edu.cn/CellMarker/

Genes (15):
CD24, CD44, CDH1, EPCAM, ERBB2, FOLH1, ITGB1, KLK3, KRT18, KRT19, KRT8, MUC1, NPEPPS, PLAUR, PTPRC
